Organism: Mus musculus (genes given as human orthologs)
Source: Harmonizome dataset Allen Brain Atlas Adult Mouse Brain Tissue Gene Expression Profiles
Set type: tissue
Association: gene-tissue associations by differential expression of gene across tissues
Measurement: gene expression by in situ hybridization

High expression (1362):
MPPED2, PGGT1B, CNOT1, CTNNA1, KCNK7, OSGIN1, RASGRP4, OR52D1, APOM, P4HA2, GLDN, SPATC1, TMEM245, ING3, LAPTM4A, YAP1, TMEM98, MATN3, ARHGEF19, ZUP1, EZR, CNOT9, CCR5, ADGRF3, UNC13D,
ADGRG4, HIGD2A, OCLN, SLC25A20, MRPS21, SLC22A14, NOL12, ELMO3, CYP4F12, NAALAD2, SYCE3, CCP110, ADGRA2, C5orf52, DTX2, EMX2, LIM2, BOLA3, ZNHIT6, TAX1BP1, TARS2, WDSUB1, NRARP, SIRT5, SSH2,
MRPL49, STXBP3, REX1BD, TAS2R14, TASL, COX6B2, LIF, F13A1, DAB2IP, LSMEM1, CLDN1, GOLGA1, DDX60, ANAPC13, PRELP, ADAM2, DGKK, ADGRA3, MREG, ALKBH5, ACSM2A, FBXW8, CYP20A1, ICOS, EDAR,
PRXL2C, PIEZO2, IQCE, ERCC6L, LCP1, NFYA, DAZ2, CST9L, F2RL3, AQP5, PHLDB1, TMEM26, SYNRG, PCF11, FADS3, CFAP206, YAE1, TRPM3, MS4A3, TPT1, NQO2, ESAM, HYAL3, SLC25A19, TAS2R39,
HADHA, UQCR11, MIOS, ZP1, NPAT, RBP1, UBE2D2, CCDC157, ENPEP, NRM, COL8A2, KCNE2, C15orf61, TAS2R40, ZNF691, DELE1, CASS4, ANKS1A, SH3BP1, FAM234A, C1RL, LPAR2, NOTCH2, F11R, ACTR6,
TEK, DHDH, CROT, UNC13C, CD164, SH2D4B, NAF1, CD226, CFAP65, GPR119, CXorf65, BZW2, CCDC63, RABEP2, ZNF474, AXL, ARMH3, TNFRSF1A, CYB561, TMEM232, C2orf42, TREML2, IL6, FKBP7, CCDC54,
IL6ST, EPAS1, DCTD, CXCR5, CDYL, CFAP298, CFAP91, KLC3, XCL1, SF3A1, ETV2, DENND10, PHKB, FKBP9, ADGRE1, ECRG4, ZDHHC5, C8orf82, TRPT1, CYSLTR1, SORBS3, MED12, ANAPC11, CDH3, TUBE1,
SLC16A9, SLC36A3, MELTF, ECH1, TSPAN9, NEDD1, FCER1A, TAX1BP3, COL8A1, ZNF354C, ATAD2B, MZB1, FANCM, RFX2, ZCCHC8, IGF2BP2, RNF183, C12orf60, CCL20, MAGEB1, PCGF1, CD28, RHOT2, NAAA, MMS19,
HELB, HEPH, NRTN, MIDEAS, ITGB5, GNG5, NELL1, NUP210, DMGDH, TNR, MFRP, VAT1L, GPN2, ENPP2, PGPEP1, RPL18A, TBC1D2B, ARFIP1, TRPV4, SDR9C7, PRXL2A, CCR6, TMEM95, SLC4A5, NDP,
ACY3, SPG11, IGFBP7, SDS, IMPG2, TSPO, CAB39L, LRRC1, RDH5, BCAM, MTHFR, POU2F3, CKB, SOD3, ZKSCAN3, BICC1, RANBP10, IGFBP2, SLC39A12, TSEN54, CEP70, ACE, NID2, NRAS, NIBAN2,
SYPL1, ENTPD2, MAPK15, JHY, SGK1, COL9A3, ACAA2, TP53BP2, PDK4, TDRD9, ANKIB1, RAP2C, DNAJC19, C9orf78, IFT70A, PABIR1, ANKAR, POLE2, ERCC3, LDAF1, GPR176, ELF2, RTEL1, HEMK1, TEDC2,
LIAT1, TMEM72, DPPA5, CLEC6A, DAAM2, GALK1, HPDL, NUDT9, ARL11, ETFRF1, CCDC117, GRXCR2, PHPT1, BUB1, NOL8, SNX24, CENPU, ZNF780A, INHBB, C1QTNF5, TBC1D7, FBXL9P, NAGPA, ZNF174, GLIPR1L2,
PRRG3, CUL5, CCL13, FOLR1, PBXIP1, TSSK3, CFAP263, LPAR4, SCNN1B, GJA8, EPHX1, CRYZ, ABCA4, COPE, CLDN2, PDIA4, MAD2L2, POMC, TTR, TNFRSF17, FZD9, IBA57, SOSTDC1, MIGA1, GATA4,
MAFB, SHMT1, SLC26A2, TPCN1, BAMBI, NAT2, CARD9, LPXN, S1PR4, HSD17B10, C8B, TNS4, POLR3E, LOXL4, ESM1, IL13, MAPKAPK2, SYVN1, OLIG2, STARD13, CENPH, OCA2, COX7A1, TRPC7, STRA6,
TMC5, ANXA9, WDR76, TCAIM, RBM47, ZNF317, ACADSB, CD82, SSPOP, DHTKD1, FRMPD1, TXLNA, CDT1, TRNAU1AP, MORC2, SPRR3, PIPOX, CCR3, CDH17, RBM38, AGPS, STK32B, FBLN5, XCR1, IQCF1,
HNRNPA2B1, SLC35G1, CFAP57, TBC1D1, GPR45, FAM120A, ACKR4, ITGB7, DQX1, RAB3IL1, TCN2, CWC22, CLEC12B, LVRN, NPHP4, GAS6, GYPC, ZNF764, HSD17B12, PLSCR4, XKR8, EIF2A, TBC1D9, ADORA1, ELOA,
SPRY1, ADA, ATP2C1, TBATA, ARHGEF5, FBXO16, SNRPB2, STEAP4, EPM2A, SMAD7, RTL4, CSRNP1, FZD4, TRIM3, RBMX, ZNF627, MTHFD1L, ANGPT2, FBN1, MRPL17, SLC25A31, MYO1C, GGACT, WLS, STEAP1,
ZCCHC4, LCOR, SLC24A5, EHD4, ERBIN, FGD2, EDARADD, ATP11A, BMP6, HOXA9, GNAT3, SLC26A6, LRRC8A, CREB5, HIC1, HDAC1, NPC2, PHACTR2, WDR86, GSTM5, PSAP, ADCK2, CKM, ETFA, ADORA2B,
ADAMTSL5, HOXD8, FKBP14, ZNF488, OTX2, CCDC126, SERPINH1, INIP, C1orf115, PTGDS, OTUD6B, SIRT3, ENG, RPTN, SLC29A4, SEMA3B, STRC, MRC2, STXBP4, DRC9, OTUD7B, C6orf136, NELFE, ATP4A, FABP2,
PSORS1C2, LYSMD3, MGMT, ELK3, ZBTB7C, CDC34, PSMD12, MORC1, COLEC12, CNPY1, TMEM154, YME1L1, LPP, TRIR, PAG1, TMEM120B, SLC16A4, HPGD, FNDC3B, MRGPRX3, PEX10, C1orf21, THYN1, UBALD2, SLC46A1,
SNTA1, TEX12, FOXJ1, ZSWIM7, ZFTRAF1, FMN1, CTSV, CSRNP2, CNN3, MYCT1, NSUN5, RBM15B, SPATS2, EVI2B, SUV39H2, HSF2, ARMH1, REC8, KLHL26, MLLT1, HIGD1B, PTAFR, C5AR1, CAPRIN1, ARL3,
PHF23, GOLIM4, MEX3A, LRRC39, EPHB2, PSMD10, NPR3, PRR15, ZFP36L2, SPAST, FGF6, ACOX2, S1PR2, CNOT2, NRXN1, SLCO4A1, MYBBP1A, ATP5PD, MR1, FGD4, FBRS, MCM8, SMPDL3A, DCUN1D1, ADAMTS15,
ACTL7A, ZBTB26, FADS2, RASA4, TMEM177, ID1, STK32A, TEAD1, DIPK1C, CLTB, LRRK1, INHBC, IL11RA, VCAM1, ALDH7A1, PLBD1, BLVRB, SLC13A4, AMFR, SMC1B, STAP2, ABHD3, ZC3H12B, EIF4E3, LRFN4,
WFDC2, MXRA8, USP54, APAF1, LOC102723545, BAHCC1, NEMP1, BAX, CCR1, MMP14, ALS2CL, TCIM, METTL23, SLC12A2, RFC3, S100A8, TERT, F5, NNMT, SPRYD4, MTUS1, AAR2, FADS6, AP5B1, LYZ,
TRAF2, SVEP1, JMJD8, CPXCR1, PLA2G10, LRP5, C2orf76, KRT6B, ECM2, SCUBE3, ARHGAP33, PDIA3, ZNF658, WHRN, KPLCE, SYCE1, ETS1, PCOLCE, EMB, TBXAS1, DHX29, OR11L1, SOS1, SLAIN2, ADGRG3,
CCPG1, CCDC182, FKBP5, SOAT1, EEF1AKMT2, CCND3, VWA5B1, PRR32, R3HCC1L, LKAAEAR1, HECA, GJC3, SULT1C2, ZNF605, BFSP2, DCTPP1, ZNF717, SREBF1, RNF207, ERLIN2, MFAP4, LMX1B, MRPS24, ODAD4, PPIG,
CCR9, ADGRF2P, PAQR4, PDLIM4, IL1A, SDF2, CEMIP, SLC5A6, LYPD3, NEU1, FAF1, SYNPO, ZZEF1, MNMIP1, ASPRV1, COL27A1, TULP1, TMEM100, HMGCS2, FOXR2, RFC2, GPR150, PDIA6, MYH11, CEP295NL,
TYW5, MPP7, PLAG1, ZDHHC23, ZNF175, ALOX5AP, CDK6, SLC22A8, LRIG2, TNS1, MRPL1, GLMP, EPN3, BCL2L1, SIK2, PCGF5, KLF5, ALPL, SLC2A5, ISY1-RAB43, TK1, FAAP20, WFIKKN2, PHLDB2, SCX,
GABRA6, RIBC2, H1-8, FOXH1, ATP5MG, UBXN10, KAT2B, UPF1, SLC6A17, NXNL2, PDGFB, JPT2, TMEM237, KAZALD1, NUAK2, MYO7A, FMO5, OR52J3, FAM217A, FXYD1, POLD4, MAVS, EXOSC6, TOR3A, XPA,
SCYL1, AAAS, TTC28, CLU, CA7, HP, UBE2F, ID3, BRD2, C11orf97, HOXC5, RNASET2, CKAP2, GLTP, ZNF473, GCM1, C10orf62, IZUMO1, SMC6, ZFP28, ARID5A, SNAPC4, SAXO2, TEX13A, SSUH2,
TNPO3, PLPPR1, MTUS2, TMEM69, MRPL13, ITPK1, PTGIR, DNAJC15, CNOT4, DUSP13B, SEC11C, HSPA5, GP1BA, ABCB8, EFCAB9, CHGB, AK3, PLSCR3, KIAA1191, SLC25A16, DMC1, CCDC85A, RGS1, RSPO4, RIBC1,
MAN2B1, LCORL, EIF2AK2, BCAR3, OR51B6, PTH1R, VWA3A, SGMS2, BIRC5, OR6K2, CHCT1, CD74, AOX1, ATP1B2, VGLL3, KANK2, DHRS7, PYGM, RBM8A, ABHD2, PRRG2, SLC25A30, APOA2, TP53INP2, OXGR1,
NUP42, PAFAH2, APEX2, SOFU1, DLX5, CDNF, WASHC1, SON, RCBTB1, FBXO6, GYS1, PUS3, PARP2, PAICS, FOXD1, VASN, TIMM44, RHBDF2, EPX, MAPK14, F9, NABP2, ASIC1, KYNU, ITIH2,
F2, EIF2S3, HOMER3, CPED1, DAPK2, CCR2, ZNF8, PPM1B, STAC2, CFAP54, CXCR6, GEMIN6, NCAPD2, DVL3, AQR, MS4A1, RPGRIP1, BCAT2, MCOLN3, PCYT2, SLC16A11, MRPL27, CEP128, SKA1, TAS1R2,
BORA, RASSF8, TRIM71, HPS4, COL4A4, CYP27A1, HEXA, AMOTL2, MGP, ITGB8, CD6, NWD1, NCR1, MRPS10, CLMP, S100A1, CP, EFEMP1, NAALADL1, NCKAP1L, CCNO, WRAP53, PPIB, COL4A5, NCKAP5,
VPS53, TCF23, TINAGL1, AQP1, RPAP2, DMRT3, PTPRH, TOR1AIP1, LRRC26, ADCY10, MRPS11, STYK1, TRPC4AP, FMO4, FIGNL1, TCAP, NIFK, KL, CD22, OR51S1, PLA2G7, PDS5B, SLC25A44, UBE2A, CNOT8,
METRNL, CYP1A2, RAI2, KLF2, BDKRB1, DCST1, MIXL1, TAS2R38, PLK3, MED27, EPHX4, ODAD1, HDLBP, MUC6, WDR36, CRTC2, CYP2F1, PTPRB, PLA2G2F, DTNA, CFAP96, LSAMP, KCNE4, ZFYVE19, TLL1,
IGF2BP3, MMP2, ME2, MANSC4, MYOM2, OSR1, CTNND1, IPO8, LAMB2, FAM78A, COL1A2, CUL3, FAP, EDF1, ATL3, PTH, SOS2, LGR5, GPR174, SFRP1, HSPA12B, PSD2, LIFR, KPTN, OOEP,
RNF126, ELOVL5, SPEF1, SYNE2, CLEC16A, PIWIL4, LGALS3, SLC6A20, ANKS4B, PPP1R1B, INPP5B, ZC3H7B, RASSF9, AP5S1, TMEM267, TMEM91, GTF2E2, PYCR3, CD48, GUSB, COL4A6, VMA22, BLTP2, GAS2, SULF1,
NFE2, TIMP3, L3HYPDH, TRAM1, INPPL1, OLFML1, SLC9A5, ADAMTS6, TIPIN, TMEM147, PDPN, RCC1L, MAPK1IP1L, TRIML1, TRMT5, CYBA, PPM1L, GRIN2C, SLC22A4, ZFP36L1, TAF6, BBS7, TNFSF12, BANF1, MICALL2,
GFM2, MAPK4, VKORC1, TRIM6-TRIM34, PRKD3, RAB11B, TRMO, MPG, ADRB2, TXN, FOXP3, CAT, RAD54L, ANXA5, DNAH10, GPRC5C, CEP85, CCNI, DDIT4, KATNB1, COL1A1, BANF2, DDX39A, NFKBIE, SELENOP,
RPP25L, COMMD7, PRDM9, SLC27A1, IP6K3, KRT18, LOC152586, TPK1, BGN, PICALM, MACROH2A2, BPHL, LRMDA, FAM184A, LOC100652824, PAX9, NUMA1, CLCA1, COBLL1, DNM3, SFXN5, SERP1, TUSC1, CA14, SOX13,
RAB19, VSX1, CYSRT1, SPMIP8, TRMT9B, AQP4, ZNF790, C14orf93, RAB2B, COX4I2, TTC21A, LRRC10B, VEGFA, TAT, SPAG1, ASB11, CHST14, ZBTB48, PRPF4, AIFM3, VARS2, GFPT2, GRK2, RCOR1, EVA1C,
MORC4, STX19, CBLB, ST13, IL9R, KDM4C, PKD2L1, CUL2, CHRAC1, SPHKAP, FH, TP63, TAS2R10, PTGDR2, SNAI1, FGF20, DDAH2, TNMD, TMEM50B, FETUB, STAT3, NCOA2, CCDC60, DDX5, ADAMTS12,
DPY19L4, TBXA2R, UNC119B, ATF3, LURAP1, CRTAP, DYNLRB2, STK17B, LOXL2, USP35, C5orf15, QKI, CHD7, KYAT3, ANKRD60, YIPF6, BSND, BACC1, RPS13, CD79A, TTLL3, GTPBP1, PCBD2, FAM110C, PPP2R1B,
ESPNL, NGDN, HOXB9, CDC42BPA, ALKBH1, MMP24, GGH, MARCHF3, METAP1D, SUSD6, FRMD4A, CYYR1, OPTC, TSPAN8, SUCLG2, TSSC4, ELOVL2, NDUFA9, TRIM17, ATOX1, ACSS3, PROCR, HIF3A, ATP1A4, DPF3,
VWA3B, CYTL1, SPARC, KLRB1, SH3BP5, SHCBP1L, P2RY13, RAPGEF3, RHOG, C1QL2, SLC26A11, PLEKHG6, NXNL1, DNAJC1, GSX2, DRC5, PPARG, MOXD1, IQSEC3, SMPD1, EFEMP2, ATP2A3, ATG16L2, CEP76, TSPAN33,
UGT2B7, ESRP1, TMEM117, TICAM1, GUCA1B, CDH26, NLE1, PATL1, MPP3, ZNF217, BRF1, FGD3, TLX1, BBOF1, MTRR, SSC4D, KIRREL1, FOXC1, POU2F1, BCHE, SAA1, ETV1, TNFSF4, GLTPD2, MTRES1,
CRB2, DCLK1, SLC16A1, KCNK18, BMPR1A, PKN3, ACTR5, SMC3, EMP1, BSPRY, TIMD4, COL7A1, S100A9, CEP57, SCN10A, ATP6V0A4, KCNQ4, LOC100507656, TLCD3A, TMEM101, LRRC45, ERBB3, PRLR, ATP6V0A2, THSD7A,
PDGFA, FSAF1, HMCES, SEMA7A, ITIH5, METRN, KCNK13, ETNK2, GNG13, REG3A, GSTO1, ZAN, PSENEN, IGFBP6, AZGP1, TMEM120A, CCDC13, USH1C, ACER2, ST6GALNAC2, HIP1, PPCS, ITPRIPL2, THAP2, PCMTD2,
GLUL, GRID2, PBX2, SYNE1, MRGPRF, GOSR1, INSR, RIMKLA, C8orf74, FAM20C, PRKCD, INCENP, BRPF1, TNK1, NFIC, INPP5J, GRK1, STK4, NEK2, COL15A1, UTP6, KCNAB3, FREM1, FAM117A, MZT2A,
LTBP4, FAHD1, MYH4, CTSA, ASTN2, NUDT21, DISP1, DHX34, MICALL1, NKAPL, CLDN18, ZFP69, PGLS, COL13A1, CASQ2, NME8, CDH15, TMEM108, LSM11, POLR1B, TXNDC11, ACADS, ZIC1, PLEKHG2, SYTL1,
MAX, NOBOX, ZC3H4, PSMC3, TEX46, ACADVL, NEUROD1, RCN3, TTC24, SYNDIG1, IRGM, GDF2, PTAR1, IFT52, PDZK1IP1, SPAG16, ST7, MYADM, CDK5RAP2, ING5, SLC19A1, HEG1, GCM2, GBP7, KCNJ13,
TMCC3, PDSS1, TCTA, LPAR5, TDRD3, KCNJ10, SERTAD1, ITGB2, ECM1, MAP3K14, MRS2, EFCAB14, ZBTB46, RPS6KA1, BCL2L2, PRICKLE2, OTOL1, SDF2L1, OR51T1, COXFA4L3, NOL10, CD300E, INTS14, PRELID2, SH3BGRL,
ZHX2, TMEM234, SHBG, TFAP2A, LRAT, TGFB3, DUSP5, HGFAC, INPP1, KIRREL3, NREP, IRF1

Low expression (259):
NPY, PILRA, ZNF286A, CNN2, SH3YL1, GPER1, POLA1, MID1, SNCAIP, RGS9, PCDHA7, VEZF1, TRPM6, PNMA5, INTU, SAG, TXNDC17, FGF23, VSTM2B, ZNF569, PCDHA11, PPEF1, AFM, PDPK1, TFPT,
CHFR, RHOV, LRRC63, PFN3, SETD1A, NXPH2, PIK3R5, HMMR, DCC, GJB3, BIRC6, RNF166, NFKB2, DNAJC14, COX17, ZBTB25, RAD17, SDF4, SPMAP2, TAF9, GPC2, LIX1, B4GALNT2, NT5C, PCDHA3,
ABI2, RUNX2, CTNS, FAM169A, GNGT2, ZNF449, PRG3, IFT54, TMEM131L, ZNF76, HYPK, FAM216A, ZNF804B, CHSY1, OR1Q1, OLFM2, CNTN1, GNG4, UTS2B, JCAD, ICA1L, BANK1, UBALD1, ZNF846, RBBP9,
OR51I2, TRUB2, HELT, AGO2, NTSR2, ZMYM2, NDC1, CFAP410, PTPRO, AK2, CDCA4, CHAC1, NCOA5, NXPH1, PPP6C, HDGFL3, PCDH19, TLL2, GPD2, CCSER1, PKMYT1, CFAP20DC, MAPKBP1, C6orf118, RPTOR,
GPX5, XPNPEP1, ALDH1A3, UBE2Q2, ARL10, KATNAL1, EPHA7, GPALPP1, CHMP1B, HPCAL4, BCR, TRAT1, ZFP1, BCL10, FAM120C, MS4A8, SH3GLB2, ENTPD8, MYO3A, VAMP2, LRRC47, LNPK, FGF7, DPYS, L1CAM,
HSD17B6, GARNL3, ZNF43, COMMD1, RHBDL2, SFTPC, PCDHA10, AKT1S1, GDPD3, SPRN, AFF4, EDN2, C10orf90, NOPCHAP1, SIRT4, DUSP7, SUDS3, PHKA1, DONSON, CHCHD1, SPACA7, PSD, ZFP57, MTX2, FAT3,
GPR107, PCDHA5, IFRD1, KBTBD4, NFATC3, USP14, COPG2, HPF1, SH3BP4, OR6N1, EIF1AD, YBEY, FBXW11, GCC1, BRD1, BCORL1, FTMT, ST18, CGA, PTBP2, SEMA4B, VWC2L, PTPN20, PNRC1, PDIA2,
STOX1, ZDHHC17, USP27X, ZBTB12, CLCN2, RBM12B, NSD3, JPT1, PTK6, SLAMF1, SPOCK3, SRSF3, TYW3, DPYSL5, ARL16, KIF3A, SMNDC1, OBI1, DPP9, CCT6A, PCNP, KLHDC9, DHX9, SPPL3, PKD1L1,
PKIA, CIDEA, UBE2E2, TMPRSS7, PER3, GRB2, MRGPRE, PHLPP2, DOK2, RASGEF1A, FBXL2, SGSM2, DERA, NYAP1, EPHB6, SOX12, LRR1, PLPP2, CYB561D1, NENF, GNGT1, LYPD8, ARNT2, ANKRA2, PCDHA1,
PTP4A1, PTOV1, MYEF2, DCAF7, MAST4, PGAP1, GPR83, ERN2, TNFRSF13C, SMIM7, PIANP, KCNJ2, CHST6, PAMR1, SENP7, XIAP, C14orf119, SCTR, ADGRA1, ZNF628, ZNF281, BCLAF1, BLOC1S2, TMEFF2, REEP2,
TANC2, RPS26, ANAPC7, PLPPR4, CEP170, SACK1B, GPC5, OSTM1, ENC1

Gene set: r4 part of dorsal cochlear nucleus
